GO term: positive regulation of membrane tubulation
Species: Homo sapiens
Database: Gene Ontology annotations
Description: Any process that activates or increases the frequency, rate or extent of membrane tubulation.
Identifier: GO:1903527
Synonyms: positive regulation of plasma membrane tubulation; up regulation of membrane tubulation; up regulation of plasma membrane tubulation; up-regulation of membrane tubulation; up-regulation of plasma membrane tubulation; upregulation of membrane tubulation
Parent terms: is a positive regulation of cellular component organization; is a regulation of membrane tubulation
Regulates: positively regulates plasma membrane tubulation
Aspect: biological process
Evidence codes: IBA biological aspect of ancestor; IDA direct assay; IMP mutant phenotype

Genes annotated directly (3):
- ASAP1 (ArfGAP with SH3 domain, ankyrin repeat and PH domain 1): involved in, IBA
- ATP10A (ATPase phospholipid transporting 10A (putative)): involved in, IDA PMID:29599178
- SH3GLB1 (SH3 domain containing GRB2 like, endophilin B1): involved in, IMP PMID:21068542
